Set: Fetal Development-L2-Intestine-Smooth Muscle Cells
Species: Homo sapiens
Database: Enrichr library Azimuth 2023
Set type: marker genes of a cell type
Resource: https://azimuth.hubmapconsortium.org/

Genes (9):
- TAGLN (transgelin)
- CNN1 (calponin 1)
- KCNIP4 (potassium voltage-gated channel interacting protein 4)
- TMTC2 (transmembrane O-mannosyltransferase targeting cadherins 2)
- ACTA2 (actin alpha 2, smooth muscle)
- DES (desmin)
- SORBS1 (sorbin and SH3 domain containing 1)
- FOXP2 (forkhead box P2)
- ACTG2 (actin gamma 2, smooth muscle)
